Organism: Homo sapiens
Source: miEAA, GO Annotations indirect mature

microRNAs (14):
hsa-miR-197-3p, hsa-miR-216b-3p, hsa-miR-329-3p, hsa-miR-335-5p, hsa-miR-362-3p, hsa-miR-3622b-5p, hsa-miR-375-3p, hsa-miR-3941, hsa-miR-4643, hsa-miR-466, hsa-miR-4672, hsa-miR-4789-5p, hsa-miR-603, hsa-miR-8485

microRNA set: regulation of B cell activation (GO:0050864)
